# congenital facial palsy with ptosis and velopharyngeal dysfunction

Organism: Homo sapiens
Source: Alliance of Genome Resources disease annotations
Evidence codes: IAGP association of genotype and phenotype

A syndrome characterized by variable congenital nonprogressive bilateral facial palsy, velopharyngeal dysfunction, and ptosis, without limitation of ocular abduction, limb abnormalities, or impaired cognition that has material basis in heterozygous mutation in the TUBB6 gene on chromosome 18p11.

Associated genes (1):
- TUBB6 (tubulin beta 6 class V): implicated, IAGP

Identifier: DOID:0070743
Synonyms: FPVEPD; TUBB6-related condition
Parent terms: is a autosomal dominant disease; is a facial paralysis; is a syndrome
